Organism: Mus musculus
Source: miEAA, miRBase Seed family mature

microRNAs (1):
mmu-miR-1964-3p

microRNA set: CGACUUC
